Organism: Homo sapiens
Source: Harmonizome dataset Allen Brain Atlas Adult Human Brain Tissue Gene Expression Profiles
Set type: tissue
Association: gene-tissue associations by differential expression of gene across tissues
Measurement: gene expression by microarray

High expression (1642):
TMEM31, RETN, HCG22, MRTO4, ZNF263, CRYGA, NEU2, OR6Q1, SYNPO2L, ZNF665, OR6T1, PIK3CG, SLC22A1, NAT8B, KLK2, TNMD, KRTAP22-1, ACOT9, RBM12B-AS1, LRG1, LINC00334, OR4X1, KRTAP3-1, KLK3, LIMS1,
OR8U9, CCDC71, IGFL3, GSPT1, DEFB121, KRTAP5-2, MCCD1, TSPY1, HAUS7, GJB2, OR5A1, DOLK, OR6K2, CTRC, TNP2, NCKAP5L, SCTR, PTGER2, OR2A2, ZNF319, OTOP2, OR4C15, SF3A2, PKP1, CLCN1,
ADORA2A-AS1, OR1E2, RNASE13, KRTAP4-5, ACTL7A, WFDC10A, FUT7, OR1E1, S100A7, RELA, LOC100288798, AMELY, LOC100128288, CHMP4C, OR2T34, IGSF23, TAF5, ASIP, PLA2G4D, RHBDL1, DEFB129, CD19, HTR1B, SPRR2C, CLDN16,
SLC43A1, EPHX3, TMEM187, MRGPRX4, PDE4C, PRSS42P, NLRP6, ZNF56P, NLRP4, SPATA31J1, OR8B3, GCFC2, TAAR8, PRR21, HHLA2, OR52N2, LOC644762, TRIM10, KRT85, IZUMO1R, NGF, LDHAL6A, TCL6, OR2W3, ZNF85,
FAM219A, PROP1, KRTAP10-9, PADI4, LOC148709, SLC27A3, CT45A6, CYP2B6, KMT2D, OR6V1, CCL24, IL17A, TP73, LOC339059, OR52K2, OR2A14, HAP1, SLC23A3, OLMALINC, ZNF420, PROKR1, COXFA4L2, INHBE, ACKR4, OR10A4,
BTBD18, KRTAP4-12, STYXL2, AADACL3, LOC100289290, LYZL1, TMEM95, CIROZ, S100A5, KRTAP10-12, FLJ11292, PARP10, ZDHHC17, OR10C1, SLC35G3, PIK3R6, ZNF43, PLCXD2, LCE6A, MAGEB16, ACP3, DCST2, SIGLEC15, LOC388692, SMCR5,
MIR646HG, OR52B6, ZNF569, C8orf74, SMR3A, KRT32, FAM174C, SCN4A, TMEM134, UGT1A9, SLC10A2, PIP, THOC6, OR2M7, FFAR2, FLJ43681, EID2, IL36A, LMF2, SPIB, CD3D, OR1J4, RAPSN, DEFB118, KRT81,
SSTR3, SAMD10, KRTAP5-7, FSCB, ARHGEF15, ERAS, ZNF962P, PCGF2, CCL15, ENPP7, ZNF733P, FBXL19, ACP4, MYO3A, ZNF362, TEX101, KIR2DL4, OR7G2, SERINC1, CDSN, NKX2-3, MYOG, ACKR5, LENG9, ZNF580,
MMRN2, IGDCC4, TMEM82, RASGRP4, PFN3, LY9, BEST2, ACCSL, PTP4A3, DNAJB7, ZNF117, CCL22, ZNF99, OR2H2, ZNF431, PRM3, PLCXD3, ADGRF2P, PRKACG, LY6G6C, ZNF479, XIAP, PLA2G12B, MUC3A, KRTAP5-10,
OR2T33, DCAF12L2, CHIA, MBD3L3, KRTAP10-11, APCS, TRPV6, PPP4C, NLRC5, TUBG1, SMCO3, VCY, FPR2, ANKRD40CL, ZBTB7C-AS2, TRIM23, SPATA25, C11orf42, ADA2, BEST4, OR4D10, CD7, UPK2, KIR3DL1, XCR1,
MYEOV, SLC17A4, NCF4, KIFC1, ZNF737, MSI1, MBOAT7, TRIM64EP, SLCO6A1, FBXL14, ARSD, PAQR7, VWA7, OR10G8, ZNF730, GPHA2, ASB4, ZC4H2, ESRP2, OR4D2, ZNF329, OR5B21, ULBP1, DMRT1, MSLNL,
FOXM1, TMEM278, ZNF66, ZNF688, CABP5, ALKAL1, ZNF626, PSORS1C2, ZNF529, HS3ST3A1, ZNF550, ARRDC1-AS1, HGC6.3, GPR176, NPAP1, TMEM151B, OR5H1, TACR2, HOXC4, LOC730110, KLHL25, HOXB7, C9orf163, IGF2-AS, SLC5A2,
C6orf15, RASSF10, IL9R, LPIN3, KRTAP6-1, MUC6, KRTAP2-3, OR11H4, PRM2, LOC729173, OR5F1, ATP5PB, GPR142, CABP4, IFNL3, OR8J1, MRGPRE, OR2Z1, CKM, FLJ13224, GATA6, CDPF1, CD300LD-AS1, DCT, SOCS6,
NDUFS5P7, CD1B, TEDAR, GPRASP1, FBXL19-AS1, OR10A2, GCM1, OR4A15, HCG4B, CT55, OR2T12, HOXA11, OR7C2, OR6N2, MOB4, FCRL2, C7, FLJ38576, OR5M9, LINC02901, OR10H1, GREM1, LHFPL7, FAM163A, STRA6,
WFDC12, ANKRD22, KRTAP10-2, CXCR2P1, ALKBH1, FMO1, HSBP1, KRTAP19-1, SPEM1, OR2A1, NOC4L, PRR23B, PHGR1, F2R, ABCA4, GNL1, PHETA2, KLHDC10, GPR25, PPID, OR1D2, JPX, SLC52A1, SEBOX, OR10H2,
CRB3, SRSF12, TSHB, MUC4, LOXHD1, HOXC11, FRMPD3, ALPG, KRT38, PAGE1, CYP4A11, RSL24D1P11, OR2B2, PTCH2, RPL24, HAPLN3, HRH4, TNIP1, LOC440570, BORCS8, IFI35, KRTAP10-8, LGALS4, LCE3E, RETNLB,
CYP3A43, ELOF1, RORC, OR2H1, DMWD, MIB2, TTTY13, ZNF223, LGALS14, FGF8, RAB18, OR4A47, LOC650157, ASCL5, ZNF714, SCGB2A2, CNR2, CDHR2, B3GNT6, LOC100132831, VARS1, SLAMF1, CACNG4, IFNL2, ELOVL3,
LOC644794, TRIP13, OPN1SW, TCAF2, AQP2, COX11, CATSPER4, CTRB1, COLEC10, LOC100288911, KLK14, TCP1P3, GFI1B, GAFA1, POLR1HASP, OR3A3, OR2AT4, GPR119, USP11, VSIG2, LOC390760, LINC02694, CD3E, TAS2R60, NKX2-5,
ZNF595, LOC100132977, NXNL1, PYY, PABPC1L2A, SLAMF8, TAF9, FOLR2, PLAC4, SLC6A18, ZNF283, CIMAP1C, JAK3, HCN3, CRIM1, KRT9, PTGES2-DT, SNRPEP4, KRT4, FCN1, IFNA4, LENEP, POM121L12, LCE1A, LOC100129455,
HMX2, FRS3, LAX1, CACNG1, THAP5, CEACAM20, SMTNL1, LCE2A, ZNF614, AURKB, CCL21, CT47A11, KRTAP20-2, ZNF668, COL6A3, TRIM40, KCNK5, TMEM222, MOS, CCL18, ASB15, LOC554207, CR2, NATD1, KISS1,
RNF215, ASB16, SPDYE2, NCR3, ATP5PDP3, AP3M2, LOC100132062, SLC17A3, LPAR2, SPINT3, SMIM22, PRM1, LMOD1, TBXT, TTC36, CSF3R, SPSB4, LOC392352, EXOC3L2, PHOSPHO1, TMEM105, HOXD8, EPOR, PSMB11, NHERF2,
KRTAP2-1, ZNF579, DEFB4A, S100A3, XRCC6P5, FAM138F, DEFB124, ADAMTSL4, PCGF5, LTBR, ISM2, OXER1, EEF1A1P32, TTC24, FAM43B, OR4K2, KRTAP5-9, QRFP, MAGEA10, CXCR1, OR6X1, SBK2, SFTPA1, CDC20, FOXB1,
GDF6, LOC100289350, ZNF530, ZNF675, IPMK, NRM, ZSWIM8, KCNK7, LINC00475, ANGPTL6, SLC29A2, SLC16A11, IVL, TRMT5, LOC441528, OR52W1, PTGER4, TGIF2LY, CDCA3, SETP10, SACK1E, ANKRD33, LBX2-AS1, PNOC, DIABLO,
C2CD4A, OR10P1, F2RL2, H4C2, KRTAP10-6, CD300A, TMEM217, FRMD1, RPL26L1, GNRH2, GHRHR, AMN, CES1, SHANK2-AS3, HMGA2, ZNHIT2, LOC643387, SEMG2, FGFBP1, TMEM79, NFU1, PLA2G10, RHO, PGAM4, OR10V1,
KRTAP11-1, SPART-AS1, GPR15LG, NPBWR2, POLR1A, PSKH2, CSH1, LRRC15, BMS1P4, SLC16A14, ATP13A5, LRCH4, LOC401242, ZNF829, NACA4P, AQP8, CLDN7, GDPD4, NHSL2, CXCL17, ZDHHC19, SPRR3, OR8B12, OR2M3, SMARCAD1,
TMEM106B, GIPR, G3BP2, ASB16-AS1, WDR93, PGAM1P5, SSTR4, SNX20, FBRS, MAJIN, SLC26A11, CRACR2B, SUPT20HL1, GABRR3, TAAR5, LYPD3, CCR9, YME1L1, NIPSNAP2, TPT1P8, HMX3, SLC25A45, ADAM21, NKG7, LOC100128164,
KLHL33, UGT2A1, AANAT, RPL36, DBX1, KRTAP10-3, ZNF540, KRTAP12-2, TATDN2, FOXC2, PCDHB19P, KRTAP10-10, H3C12, MYL11, MNX1, SYPL2, MYRF-AS1, ST8SIA2, KRT3, KRTAP1-3, VPREB1, VAX1, KRTAP6-3, COX6A1, ZAR1L,
TRH, SCN11A, UGT2B10, INHBC, ZNF726, OR11A1, PRSS21, METTL4, NDOR1, IL6, TFF2, RAET1K, TYW3, KPLCE, OR2AG2, TMEM14EP, OR5V1, DNAH17, HNF1A-AS1, SRP9, CR1, TCTN3, ZNF728, ADAMTSL4-AS1, IL3RA,
TMEM198B, OR5K3, SAMTOR, GSX1, BPIFB2, FGF21, KRT15, FUT5, CLDN14, LYSET, OR6M1, TREML1, CALHM3, CYB561A3, ZNF486, LYZL6, RPS10P7, KRT78, LSR, IZUMO2, MRPL57, PRDM13, MALSU1, BEX1, FSTL3,
KLK9, VCAN, TRPV5, COX7C, KRTAP4-2, FOXN1, MARVELD3, KRTAP4-11, GRPR, SRSF2, NPY4R, TPSG1, VSIR, CPA4, KRTAP6-2, ADAM7, WFDC10B, MYBL2, LINC00852, SLC67A1-AS, USP30-AS1, SLC29A3, CYP11B1, RRM2, ZNF812P,
CLCF1, GJA8, FUT3, MRGPRD, CDC50B, G6PC1, SIGLEC6, AQP5, TMEM40, TBCA, MACC1, GPX4, ADAM29, EVPLL, ADGRG5, CLRN2, TSPAN10, NXNL2, TBATA, GDF7, POLM, CFAP65, PRR25, PPBP, HMHB1,
LPAL2, ZNF813, GKN1, MIEF2, FOXJ3, GGT3P, SCO2, ACRBP, LPAR5, DAPK2, PERM1, C3orf22, TMPRSS2, ZNF788P, CYP17A1, MC3R, TAS2R39, TMEM239, DEFB115, FAM181A, PRAF2, NPC1L1, TMEM33, TBX6, LOC441228,
OR4C12, IGFN1, DNAH3, SERHL2, EFCAB12, CD300LB, TTLL9, ZFR2, LCE2D, NDUFB1, LDHC, LCN12, POLR1F, ANO2, INPP5D, LINC00608, DUOXA2, TPT1P13, MSLN, TSPAN32, EAPP, SLC5A12, ADARB2-AS1, EOLA1-DT, EGFL6,
ZFPL1, CIMIP2A, DEFB128, PTCRA, RWDD3, RPL23AP7, PI3, AZU1, SMARCA2, PRR29, SEMA4B, OR4X2, KRTAP4-3, EMC7, ARVP6125, RNF187, RTP5, BARX1, RARA, DKK4, SLC25A47, NYX, FMO2, MRGPRG-AS1, LCE3A,
CSNK1A1L, NXF3, UFSP1, RPL13AP17, ZDHHC12, FAM178B, TBCCD1, PRDM11, ISX, CLCA1, EMC1, E2F2, SERPINB2, GBA3, H6PD, TARM1, TNXB, DEFB104A, CIMIP7, DMRTC1, LINC00687, TNFSF14, JADE3, GLB1L2, LOC286359,
ADRB3, RBMY1A3P, GIPC3, SPATA2L, PVRIG, MAFG-AS1, DNAJC9, FAM216B, RPL34-DT, C11ORF48, CHST13, FSCN2, RPL17P50, MARF1, TNFRSF8, CCT6A2P, AKR1B10P1, RSL24D1, DKFZP434F142, HOXD11, SCGB1C1, PIH1D2, GJA10, DHDH, FCER1G,
PANX3, LMX1A, FFAR1, PRKRA, FCER2, OR2A12, KRTAP4-1, ZNF676, ADAR, LINC02913, OR13H1, FCN3, IL27, SLC6A5, COX8C, CFAP20DC, ANGPT4, GALR2, KLRC1, ABCA10, TAAR2, LOC284648, TAC4, LHFPL5, FAR2P1,
SLC25A53, GABARAPL2, SDCBP2, ZNG1A, MAMSTR, AVPR2, KLF14, ORC3, GZMM, PRMT2IP, ZNF648, SLC2A3, OR5T3, OR51A7, RPL13AP3, AGXT, TMEM208, ZNF718, MEIG1, CACNA1B, GPR78, TRGV5, MMP11, RLIMP3, MYH7,
KRTAP23-1, ACKR2, LILRA4, COX6B2, NPW, PRDM12, OR10H5, RARS1, PAK4, PRB4, KRTAP26-1, SCGB3A2, CNOT7, CDA, GPR32, WT1-AS, FURIN, RIPK4, TTLL3, KRTAP13-1, IRF5, GML, SET, ZNG1F, RPS26,
LOC100418883, CDK3, PWAR5, NKX1-2, LINC00671, TMEM263, USP41P, PITX3, ZNF205, LOC389705, MCRIP2, SLC2A4RG, CISD1, DHH, LINC00957, SSU72P1, DCHS1, S1PR1, LCE1C, RHBDD3, ZNF341, MEF2D, PRR4, LCE3B, MYH14,
ZNF470, RAC2, CCR10, PLA2G4E, ATG9B, C19orf38, HNRNPCL1, AHSG, WFDC8, IL31, UPRT, RPL23, CLPSL1, ALOX15B, H1-0, TEAD3, KRTAP5-1, SLC25A36, PIGF, UBE2DNL, ERN2, UMPS, CSN1S1, RNF139, LOC100128364,
GPR68, ATP8B3, CXCL5, EVX1, GEMIN6, CFC1, LOC643438, ACTL10, EPB42, KIF23, SSB, H1-1, SPRYD7, PCED1A, ZC2HC1A, MRPS18C, LHB, LRIT1, DNAJC19, CHAC1, NFIL3, SLC37A4, CCDC185, RAN, SEMG1,
MED29, MXD3, RBIS, ALG1, INS, CPTP, HNRNPA1P60, SLC16A8, ADGRD2, LIM2, PP14571, LOC100289060, NDUFS5P2, WDR37, TUBB4B, S1PR3, RTCB, TRIM29, SARDH, CBY3, TMEM175, NRROS, TEX44, CEACAM16, FCGR1A,
SLC6A19, PFDN4, FLJ38379, UQCRHP2, KIRREL3-AS3, LOC442293, HMGCS2, PPP2R5E, PAX4, CCDC71L, HAAO, ASF1B, TMEM185B, LOC402644, FGF3, B3GALNT1, SLC22A3, FGF22, SHISAL2A, FOXR1, DND1, SLC7A3, CELA2B, FBXL13, SNU13,
SPIN2A, ISYNA1, LOC100132644, SPRR2E, KAAG1, FOXD1, PMPCB, ENTPD2, SHISA5, CCIN, SLC22A20P, LOC284009, OXT, CCDC177, MYCL, TTC19, UCN2, DEFB132, GPR152, NLRP11, OR5AP2, CCDC61, DERL3, COL28A1, RNF114,
ZFHX4-AS1, SH2D2A, ZAN, GAL, GGNBP1, KLHDC7A, TMEM114, SPNS2, S1PR2, RIOK1, GJB5, PTPN22, ZNF610, LRRC10, DPT, KRTAP3-2, SERPINA3, MAP3K1, PRB3, PEG3, GIP, MAP3K19, KRTAP9-4, MIA3, PSMA2,
SUMO3, NDUFB4, ZFHX4, XRCC3, ACTA1, KRTAP9-2, PARD6G-AS1, NAGLU, MYL3, BCL2L10, AGER, OR10A5, NBDY, GAS8-AS1, ZNF680, FERD3L, PCNP, IER3, TMEM174, ZACN, RIPPLY1, PCDHGA7, LINC00339, CFL1P1, PATL2,
ADGRF3, LILRA6, SLC17A9, DCAF4, HDGFL1, WBP11P1, ATP6V1E2, CFAP276, TUBB8, HLA-G, SNX33, ZFPM1, OR2T6, SLC22A25, GRM2, EDDM3A, ZDHHC24, IQCF2, ECHDC3, SLC29A4, RSPH6A, COLCA1, ZC3HC1, MNX1-AS1, ARPC3P3,
ERO1A, LALBA, GPRASP2, HENMT1, KCNK15, SAA1, MANEAL, CAPZA2, TRO, FLT4, SLPI, PNPLA8, FBN3, RPL23A, LOC100286895, SPATC1, EDARADD, ASH1L-AS1, LOC100287852, GASK1A, INSL4, CYP2D7, TMEM191B, ZNF74, HELZ,
SULT1C2, CREB3L3, CCDC70, UBOX5, FLJ36848, MEFV, CYP2W1, GP1BA, MYADM, TM6SF2, TUT1, CELA1, FBXO24, MUC2, LYPD2, GAST, H4C4, PRSS8, CRNN, POLE2, BTF3, SLC4A1, CASP8, RUNX3, ARHGAP36,
CLEC10A, AVPR1A, SPMIP8, SOCS3, HMGN2P15, HLA-K, MUSK, GSC2, CEP20, COA4, NAP1L3, TMEM101, ZBTB33, BRD3OS, HOXB9, HEXB, OR10G2, MAP1LC3C, ZNF583, KRTAP12-3, AOC1, GDF5, EEF1AKMT1, AQP7P1, P2RX2,
OR5B17, PRSS50, LOC100130700, GGTLC2, CYP26C1, AP1S2, DDX10, SLC34A2, PPP1R11, SLURP1, ATOSB, EBPL, CTXN2, PRSS57, UCA1, TPO, SLC18A1, SUN5, KRABD5, MRPL30, LAPTM5, UHRF1, PRICKLE4, ALDOA, SLC22A12,
LOC284600, PF4V1, KCNJ5, GAPDHS, GPX2, IPPK, ZNF474, LINC00602, MAEA, C21orf58, SPACA1, TIGD1, UGT3A1, USP17L25, PNPLA4, SELENOM, IBA57, MLNR, RGMB, APEX2, HOXB-AS3, WDR3, NAGS, GAD2, SLC6A16,
IL20RB, NUTM2F, CRYBB3, KIF12, KCNG2, DEFB123, NEU3, OTOF, PTS, PCED1B, PRSS58, MAP1S, ZNF791, C20orf144, PPIAP26, TTLL8, SMARCA5, TM2D1, PLA2G1B, GBP6, TRIM49B, GHRH, SERINC4, BEX5, CSNK1G3,
TEX264, LINC02870, SLC36A3, NMBR, HMGB1P16, KCND1, ERICH5, LMF1, HCAR1, ZNF624, MYADML, RAD17, B3GNT4, KRTAP2-4, LOC400099, BAALC-AS2, SLC25A22, DYTN, PRORP, MYBPC2, CRCT1, ZNF93, SFN, GCSH, KIF20A,
ZNF703, THUMPD1, SBDS, LRRC74BNL, LOC100132147, ZNRF4, MFSD6L, CATIP, LRRC37A6P, NPM1P39, PINLYP, OR2M1P, VSIG10L, AVP, PRR15, CDK5R2, CMC1, MRPS22, CUBN, TMEM91, KLF16, CTHRC1, IL34, PEX3, POM121L4P,
COPS4, IDO1, ARMC10P1, CIMAP2, NLRC3, ANKRD2, CASZ1, GJA5, GREB1, RPS18, CIRSR, CAPSL, SFT2D3, LOC401176, AMZ2P1, SCARF2, PSTK, N4BP2, UPK3A, AGBL2, LOC643997, ROR2, ACSM2B, EEF1A1P9, HNF1A,
CALCR, VAMP4, DUSP15, SIGLEC17P, ADH4, LORICRIN, WDR38, LY6G5C, ERMARD, EPHA8, KLRC2, LHX8, HMGB3P24, AGTRAP, GLI3, ZBTB12, B3GNT1, FAM187B, EMG1, DRC1, MRPL11, NTMT2, RFX1, PNPLA5, TOMM70,
DYNLT2B, SCGN, ARSF, OCM2, FAM222A-AS1, LIPT2, CXXC4, MMP7, NUDT10, KYNU, CDC42EP2, OXTR, GP9, RPS27L, FOXD3, OGFR, MTCP1, SYDE1, CPA5, DLK2, NOP56P2, SERPINF2, UTF1, KRTAP5-8, AQP10,
CACUL1, GH2, OR51S1, EPB41L4A-AS2, CNFN, OR51G2, OSTCP1, TTLL2, ACOT12, FUT8-AS1, GPX1, FAM167A-AS1, MAGEH1, PLEKHA8P1, SETSIP, CREBL2, GYPC, ABCA11P, RNGTT, LHX3, SEMA4A, GLIS3-AS1, VASN, LOC124685, GLMP,
DKKL1, MUC3B, CITED4, CALCA, SIGMAR1, ZBTB8OSP1, ICAM4, STAC3, SPATA31E1, CT45A1, FGD2, RRH, SFRP5, DNAH14, CAPNS2, RPA3, LTC4S, TRUB1, GGH, ZMIZ1, MYCN, ATP6V0E2, CCT6B, HMX1, OPN1MW,
RSPRY1, RBBP4P1, BSND, CILP2, ALPP, CST2, P2RY4, FOXJ1, TBX19, LINC01114, SPIN2B, LINC02877, SPATA32, ITIH1, CLPS, PRSS53, CMPK1, LINC00482, NEUROG3, SP7, BCAS2, FAM90A27P, C11orf16, CHI3L1, TMEM277P,
ANOS1, TAS2R9, ARTN, REEP6, OR2W5, SOBP, LOC375196, BUD13, GPR150, RAD1, PRLHR, EIF5AL1, RNPS1, ZNF114, SRP19, RNMT, MUC1, BICRA, OR3A2, IL4I1, ZNF814, RABGEF1, FAM238B, CSF2RB, LINC01191,
LINC02897, RPL29P2, PPT1, TBKBP1, C2, SLC30A9, SDF2, OPN4, LOC100128416, C1DP3, ISCU, LRRC17, BLVRA, KCNH2, NMRAL1, WAS, CEBPE, PGAP1, ZNF34, KRTAP19-7, NRTN, POLR2A, CCDC178, ADAM8, ZFHX2,
OR13A1, ALOX12B, HASPIN, GLB1, ADAM33, SSU72L6, RFNG, SLC35A2, PLAAT2, LGALS7B, GLTPD2, USH1G, GFRAL, ST8SIA4, KIAA1586, F9, OR13C5, OR7E91P, PEX26, ZNHIT3, LOC100131582, IMPACT, FCHSD1, PTMS, OPA3,
SPDEF, PRR15L, TNFSF13, GPAT2, EIF1AY, HS6ST2, FLYWCH2, ENGASE, SNRPD1, ZNF846, ASTN2, TCF23, LOC644135, SMARCA1, KIF2C, SERPINE1, TSPYL2

Set: lateral hypothalamic area, anterior region, right
